Organism: Homo sapiens
Source: Probes & Drugs

Targets (31):
- ABCC4 (ATP binding cassette subfamily C member 4 (PEL blood group)): cellular pActivity 4.35
- OPRK1 (opioid receptor kappa 1): biochemical pActivity 4.85
- OPRD1 (opioid receptor delta 1): biochemical pActivity 4.58
- MEN1 (menin 1): biochemical pActivity 5.5
- GRIN1 (glutamate ionotropic receptor NMDA type subunit 1): biochemical pActivity 4.66
- KCNH2 (potassium voltage-gated channel subfamily H member 2): biochemical pActivity 6.02
- ABCC3 (ATP binding cassette subfamily C member 3): cellular pActivity 4.68
- CACNA1C (calcium voltage-gated channel subunit alpha1 C): biochemical pActivity 5.3
- FFP: biochemical pActivity 4.5
- S: biochemical pActivity 5.42
- GHSR (growth hormone secretagogue receptor): biochemical pActivity 6.04
- ABCB11 (ATP binding cassette subfamily B member 11): biochemical pActivity 4.89; cellular pActivity 4.72
- PDE4D (phosphodiesterase 4D): biochemical pActivity 4.76
- NR3C1 (nuclear receptor subfamily 3 group C member 1): biochemical pActivity 7.47
- KMT2A (lysine methyltransferase 2A): biochemical pActivity 5.5
- ABCB1 (ATP binding cassette subfamily B member 1): cellular pActivity 6.0
- MAPK1 (mitogen-activated protein kinase 1): biochemical pActivity 5.5
- HRH1 (histamine receptor H1): biochemical pActivity 5.07
- CYP2D6 (cytochrome P450 family 2 subfamily D member 6 (gene/pseudogene)): biochemical pActivity 5.6
- LMNA (lamin A/C): biochemical pActivity 4.95
- GABRA1 (gamma-aminobutyric acid type A receptor subunit alpha1): biochemical pActivity 4.62
- CHRM1 (cholinergic receptor muscarinic 1): biochemical pActivity 4.89
- ABCG2 (ATP binding cassette subfamily G member 2 (JR blood group)): biochemical pActivity 5.5
- HIF1A (hypoxia inducible factor 1 subunit alpha): biochemical pActivity 5.35
- ADRA2C (adrenoceptor alpha 2C): biochemical pActivity 4.89
- SLC6A4 (solute carrier family 6 member 4): biochemical pActivity 4.7
- ESR1 (estrogen receptor 1): biochemical pActivity 6.89
- SKA: biochemical pActivity 5.78
- ABCC2 (ATP binding cassette subfamily C member 2): cellular pActivity 4.98
- NR1H4 (nuclear receptor subfamily 1 group H member 4): biochemical pActivity 4.8
- DRD2 (dopamine receptor D2): biochemical pActivity 5.05

Compound: CLOFAZIMINE
